Compound: PD015478
Species: Homo sapiens
Database: Probes & Drugs

Targets (15):
- CHRM1 (cholinergic receptor muscarinic 1): biochemical pActivity 7.4
- CYP1A2 (cytochrome P450 family 1 subfamily A member 2): biochemical pActivity 6.1
- CYP2C19 (cytochrome P450 family 2 subfamily C member 19): biochemical pActivity 4.5
- CYP2D6 (cytochrome P450 family 2 subfamily D member 6 (gene/pseudogene)): biochemical pActivity 4.4
- FTL (ferritin light chain): biochemical pActivity 4.55
- GMNN (geminin DNA replication inhibitor): biochemical pActivity 4.65
- KMT2A (lysine methyltransferase 2A): biochemical pActivity 4.85
- MEN1 (menin 1): biochemical pActivity 4.85
- NFO: biochemical pActivity 5.2
- NPSR1 (neuropeptide S receptor 1): biochemical pActivity 4.7
- PMP22 (peripheral myelin protein 22): biochemical pActivity 4.12
- SLC9A1 (solute carrier family 9 member A1): cellular pActivity 6.76
- THPO (thrombopoietin): biochemical pActivity 5.3
- TP53 (tumor protein p53): biochemical pActivity 4.5
- TSHR (thyroid stimulating hormone receptor): biochemical pActivity 4.4
